# MDM2/MDM4 family protein binding

Organism: Gallus gallus
Source: Gene Ontology annotations
Aspect: molecular function
Evidence codes: IEA electronic annotation

Binding to a member of the MDM2/MDM4 protein family, comprising negative regulators of p53.

Genes annotated directly: enables, IEA (5):
RPL37, TP73, RFWD3, CDK5RAP3, RPS20

Identifier: GO:0097371
Parent terms: is a protein binding
